Organism: Homo sapiens
Source: Harmonizome dataset Pathway Commons Protein-Protein Interactions
Set type: interacting protein
Association: protein-protein associations from low-throughput or high-throughput protein-protein interaction data
Measurement: association by data aggregation

Genes (885):
ATP1A2, EBNA1BP2, NXF1, ILF3, DDX5, SRP72, SPTBN1, KRT33B, CUL1, FASN, LYAR, ANKFY1, EXOSC9, COG4, SRSF10, PLOD1, ZNF510, PFKM, KRT14, WBP2, AHCY, PHB2, PEF1, DNAJC10, ACSS2,
COPS2, NADSYN1, NUP210, CARM1, HADHB, GPI, PRPF8, ACTN1, SNRPD2, PRKAR2A, HNRNPH2, AGO3, HNRNPM, GGH, RPS10, TECR, GDI1, DYNC1LI1, SRP14, HNRNPAB, HUWE1, EFTUD2, EHD1, GABARAPL2, AMPD1,
CTSA, SMG1, DNAAF4, AIFM1, PDIA3, COPS4, DENND3, MAP7D1, HSPD1, TMPO, NIPSNAP2, TXN, NCOA5, GAR1, RPL38, HMGB1, RBM3, LTV1, BZW1, ACACA, HSP90AB1, PLA2G4A, PSPC1, STK3, RPS9,
NSMAF, MYO1F, SFPQ, PSMB5, RPL13, MATR3, RAB11B, NEDD8, IGF2BP1, ELAVL1, ELMO1, HSDL2, SEC24A, MROH1, TCP1, DAZAP1, RBM15B, XRCC5, FANCD2, GMPPA, EWSR1, HNRNPA0, NEK9, HNRNPL, FLNA,
HSPA6, CYP2C8, ZC3H4, RBM34, XPO5, MSH6, PRKCZ, SERPINB1, KPNA2, ZCCHC8, SRSF3, OAT, SNRPE, KRT6A, RBM39, H2BC13, EEF1A1, TSR2, CCT2, IPO4, MYH14, EXOSC3, TP53I3, MYO6, HSPB1,
PPP2R1A, RPL19, NUDT16L1, DLAT, RAB11A, PPIB, SERPINB3, SLC25A6, UBE2L3, XRN2, AGL, VAC14, LLGL1, DCTN2, VIM, PWP1, CUL3, SAFB2, ALB, NAP1L1, SMC1A, DDX20, COPS7B, NUCLEOLIN, PCBP1,
POLR2E, EIF5A2, RNMT, HSPA1L, HNRNPF, SLC25A5, SEC24B, NPM1, PUF60, SDHB, NAP1L4, EPB41L2, YWHAQ, TTC39B, ZNF326, RAN, PRPF38B, XPOT, GRWD1, DRG1, SSBP1, H2AZ2, EEF2, C18orf32, UBA1,
HP1BP3, MDH2, SGTA, NKRF, RPS17, RPL23A, RAB5B, AGO1, JUP, SEC23A, COPG2, ATP6V1H, DDX17, RPL7L1, CCT7, GART, HACD3, SPTAN1, ACTBL2, HSPH1, MAP7, RAC1, RANBP2, CAND1, RPL36,
SRSF9, DDX3X, CSTA, NUDT21, UBQLN1, GPA33, TAF15, SUPT16H, PRPF6, DGAT2L7P, PABPC1, TRIM28, CSNK2A1, PAIP2, ARHGDIB, RBMXL2, UNC45A, CYFIP1, MMP2, C8orf33, IQGAP2, COPB1, RACK1, RSU1, DHX8,
NBR1, HAT1, HSP90AA1, HNRNPH3, ARF1, ATP1A1, RPL10A, DHX30, GMDS, MVB12A, RBM15, FLNB, TMC1, HSPE1, COPS6, SMARCA4, COG6, RBM22, LSM2, HPRT1, DNAJA1, MYL6, PFN1, MARS1, SRSF11,
CDC5L, RPL10L, RPL28, CPAP, ST13P4, NCKAP1, MAP4, DTYMK, RAB10, KCNH2, TMEM160, MAP1A, DARS1, RPL35A, FUBP1, CUL4A, ATG4B, PFKFB2, PLRG1, MINPP1, H1-0, RBBP6, RPL37A, H4C6, C1QBP,
RPS16, TUBB2A, MOV10, ALDH1B1, TARDBP, WDR5, RTRAF, FTSJ3, TFG, PDCD6IP, AZGP1, PRDX3, RPL12, POLR1A, CPSF1, RAB3GAP2, TKFC, ATP6V1B2, MRPS14, MAP1LC3A, LDHA, DDX27, HSP90AA2P, KRT3, COPS8,
FNIP1, CALR, THOC6, YBX1, HNRNPA1, TNRC6B, HNRNPCL1, PEBP1, DUT, RBM12B, SRSF4, PLEC, PRKAG1, TPM3, FLG, CAPZA2, IQSEC1, PLOD3, TSLIG3A, TIMM50, COPS7A, KRT71, STIP1, TSR1, OSBP,
YWHAZ, RPL27, HSP90B1, FNTB, SRP9, FOXK2, AAK1, AAMP, HSPA4L, ANXA2, MCM3, DYNC1H1, TBC1D15, RSL1D1, DLST, PRDX4, KYAT3, UNC80, KRT16, CCT4, RPL23, KRT31, STARD10, FIG4, TGM1,
WDR11, IGF2BP2, ATP6V1G2, ANAPC1, CCT8, SRSF5, G3BP2, LAP3, GUCY2F, S100A9, PAICS, RPL4, SRSF1, TAGLN2, IPO5, PCMT1, CAPZA1, CFL1, SNRPC, XPO7, HLA-B, TUFM, DKC1, SEC23B, KBTBD6,
SNRPB, ARCN1, ZNF207, IKBKE, TPI1, CKAP4, HSPA4, IQGAP1, RRP1, KRT24, ERH, EIF4A1, EXOSC2, PCBD1, RRS1, PSMC4, AGO2, BPNT1, EFHD2, UBE2O, DLD, PHGDH, LRRC47, KNTC1, MTHFD1,
STK4, RPL8, OXSR1, SNRNP200, SNRPA, MYO1E, SUMO1, SF3A1, LTN1, ARRB1, PFN2, TIAL1, MSN, NCOA7, FOXK1, ILF2, CES2, PRH2, KRT80, PPP2R2B, VSIG8, FYCO1, AP1B1, BZW2, MAT2A,
RPL31, SRRT, RPL7A, STAT3, COA6, HNRNPC, FUS, PRKAA1, DNM2, MAP1S, MAPK8, DDX1, DNAJA2, MYH11, BAG4, BCAS2, HSD17B4, ZC3HAV1L, SET, DDX41, BAG6, LIN7A, CSE1L, TUBA3C, MAPK3,
RPLP2, SRSF2, SLC25A13, WDR77, COPS3, RBMX, RBBP4, SRPX, TRIM45, HSP90AB2P, RAB7A, EZR, KLHL12, RPL30, SRSF7, ANXA11, SLK, CANX, KRT2, POFUT2, ACTB, PFKL, ACTA2, STBD1, PRKAB1,
PTBP1, SSB, HNRNPUL2, ECPAS, KRT6C, HSPA1B, KARS1, GARS1, HYOU1, GSTP1, RPTN, RAB5C, IRGQ, SCP2, H1-2, TUBB4B, TRA2A, SSR4, GPN1, H2BC21, RAB11FIP5, GTF3C3, UBA5, HSPA7, FANCI,
RFC1, FBL, TRAP1, SRP68, RPS8, AIMP1, KRT5, UBC, RPL11, KRT78, CHD4, TRIM41, HNRNPH1, DSP, PPIA, RPL18, RPS24, MAP1LC3B, RPF2, TIA1, KEAP1, RUVBL1, PRPS2, CLTCL1, ANK2,
G6PD, DNAAF5, RPLP0, GLMN, KRT9, PPP3CB, GTPBP4, RTCB, HNRNPDL, NIP7, LGALS3BP, XRCC6, HNRNPK, YLPM1, HSPA9, MPP2, RPL22, TUBA4A, DHX9, SNX2, PRKCA, C11orf58, ENO1, KRT35, PFKP,
CPSF6, PRDX1, RPS4X, PSME3, SEPTIN2, FLG2, CCDC22, ENO2, SERPINB6, SNRNP27, EEF1G, GRSF1, TUBB1, LASP1, WDFY3, KHSRP, RPS11, RPS20, KIF5B, RCC2, LUC7L2, ZW10, DPF2, CKB, PKP1,
DOK7, KRT1, ALDH3A2, NUP214, RPL15, COPZ1, COPB2, RPL6, PRDX2, NME1, PDIA6, SEPTIN9, GNL3, MYL12B, HSPA8, RPL24, SEC61A1, RPL14, LRRC15, SF3B1, ANPEP, ACTG1, RBM4B, GLA, NOP2,
DDX24, EEF1A2, SNRPF, COG1, PRPF39, MYBBP1A, DOK1, SF3B4, PABPC4, SMARCC2, STAT1, RPS7, CCT3, DHX36, ANXA7, PKM, KRT75, HNRNPU, GLO1, MAP1B, TRIM21, DSG1, HNRNPA3, TBC1D2B, PRMT1,
TEX10, RPL3, ESYT1, IGF2BP3, PRDX6, SQSTM1, TLN1, VSNL1, CHTOP, SHMT1, EEF1B2, CIZ1, RPL18A, H1-10, SAFB, PYGB, PPP1CC, RPS13, NUDT1, SDHA, MCCC2, RPL10, RPL34, PLEK2, DDX21,
PLIN3, P4HB, IMPDH2, ATP5F1A, PHB1, ARG1, AP3S1, DSG4, RPS2, PURA, PYGL, CSNK2A2, RUVBL2, ACSL4, CLTC, PLS1, KRT76, RPL13A, BUB3, RPS15A, CLINT1, KRT13, GRB2, RPL21, DDB1,
GM2A, TALDO1, PRKCI, RNPS1, PPA1, EPRS1, RASSF1, XPNPEP3, NCBP1, SRRM2, NTPCR, KRT27, SNRPD1, COPG1, PABPN1, YTHDF2, TTN, CSTB, BCKDHA, TOP1, COPS5, UBXN1, CUL9, SNRPD3, GPC4,
RPL5, RBM28, TEFM, ATG7, DSTN, PDCD6, FLCN, NUP88, RAC2, CTPS1, EIF2AK2, CORO1C, EXOC4, CAD, RFC4, EXOSC4, NOM1, U2SURP, COPA, WDR62, RPS5, RFC5, FTO, F8, TUBA1C,
MYL6B, EXOSC1, CBS, FAU, PCNA, KHDRBS1, ACAT1, UBA52, CAPZB, CAPG, COXFA4, ALYREF, EEF1D, U2AF2, SMARCC1, IRS4, HSPA5, PPP2CA, PRPF19, STRN3, SLC16A1, EIF6, LARP1, MYCBP2, HNRNPUL1,
RBM14, YTHDC2, RCN2, GTF2I, MX1, TUT4, MRPS22, IQCB1, H2AC4, CLTA, SNRNP70, KRT85, SYNCRIP, DAP3, RPS19, TGM3, GMPS, NOC3L, ATG3, OLA1, HNRNPR, SAMHD1, WDR48, FLNC, COASY,
CNN3, LGALS4, MTAP, PACS1, FAM91A1, RPL26L1, CD9, RPS23, RFC2, KRT6B, STRAP, GNE, RO60, TUBB, MTREX, RASSF5, PRKDC, NEK1, NIPSNAP1, MTHFD1L, U2AF1, GFAP, CUL2, NONO, KPNB1,
SEPTIN7, MIF, EXOSC10, APOBEC3B, GPC6, BARD1, LGMN, MYO1C, TPR, NFKB1, PTER, PLCD3, CCT6A, G3BP1, DHX57, TTBK2, BRIX1, XPO1, RPS18, RPS14, AGR2, KLC4, GABARAP, MYH9, HNRNPA2B1,
MRPS11, SEC24C, RPS3, STRBP, CASP3, AHSA1, KRT77, BABAM2, YWHAE, RPL7, EIF5A, YAE1, SMARCB1, BEND5, KRT10, SNRPG, ZNF638, MTPN, GAPDH, MYO1B, PSMB1, DHX15, LANCL1, ATP5F1B, KRT82,
SERPINH1, ARFGEF2, ATG16L1, HNRNPD, ASAH1, IQGAP3, PIP4K2C, RAE1, TPT1, SF3B3, HERC2, ATG4A, SERBP1, TNPO1, HADHA, ARHGAP1, VPS35, HSD17B10, RPLP1, CBR3, IARS1, YBX3, RCBTB1, PRPH, RPS25,
SLC25A3, RPS6, CDSN, NEDD4, CCT5, DNAJC7, RANBP6, PDHB, BCL2L2-PABPN1, DOCK7

Gene list: PDXK
pyridoxal (pyridoxine, vitamin B6) kinase. The protein encoded by this gene phosphorylates vitamin B6, a step required for the conversion of vitamin B6 to pyridoxal-5-phosphate, an important cofactor in intermediary metabolism. The encoded protein is cytoplasmic and probably acts as a homodimer. Alternatively spliced transcript variants have been described, but their biological validity has not been determined. [provided by RefSeq, Jul 2008] (NCBI Entrez Gene Database, 8566)
Link: http://www.ncbi.nlm.nih.gov/gene/8566
